Set: 12771952-Table2
Species: Homo sapiens
Database: Harmonizome dataset GeneSigDB Published Gene Signatures
Study: PMID:12771952
Link: http://genesigdb.org/genesigdb/signaturedetail.jsp?signatureId=12771952-Table2
Set type: PubMedID
Association: gene-PubMedID associations by PubMedID of publication reporting gene signature
Measurement: association by data aggregation

Genes (83):
AK4, ANKS1A, APOC1, APOC2, APOC3, APRT, AQP3, ATP13A3, B4GALT1, BCLAF1, BIN1, BMP4, C5, CALCR, CD19, CD81, CDH8, CDSN, CENPI, CFAP410, COMT, CPA3, CRHR2, CYB561, DAG1,
DCK, DDOST, DHX9, EHMT2, EOLA1, EZH1, FKBP1A, FLNB, GAA, GABRA3, GFI1, GNG11, GPR68, GRB10, GZMB, H3-3B, HES1, IGF2, IGFBP3, INPP5E, ITGA8, KCNMA1, LGALS8, LIFR, MAN2A1,
MIA3, MTFR1, MYBPC2, MYL11, NARS1, NFIB, NPAT, NR2C1, ONECUT1, PDHX, PHB1, PKLR, PRDX6, PTPN11, PTPRK, RAPGEF5, RGN, SEC61B, SLC15A2, SLC2A5, SLC39A14, SLC6A6, SMG7, SRSF4, STX16,
STX5, TAF1, TRIM32, TSN, UPF1, YBX1, ZNF121, ZNF77
